# muscle cell of dorsal longitudinal indirect flight muscle 45e

Organism: Drosophila melanogaster
Source: FlyBase phenotype annotations (phenotypic class, or the anatomical structure affected)

Any muscle cell (FBbt:00005074) that is part of some dorsal longitudinal indirect flight muscle 45e (FBbt:00058888).

Genes whose perturbation gives this phenotype (4):
- flw (flapwing): flw<2> PMID:410901
- Mhc (Myosin heavy chain): Mhc<19> PMID:8056306; Mhc<13> PMID:8056306; Mhc<13>
- vtw (vertical wings): vtw<2> PMID:410901; vtw<1> PMID:410901
- wupA (wings up A): wupA<hdp-3> PMID:8052239; wupA<hdp-2> PMID:10085296; wupA<hdp-2> PMID:1899228

Identifier: FBbt:00003367
Synonyms: DLM 45e cell; DLM2 cell; muscle cell of dorsal medial muscle 45e
Parent terms: is a dorsal longitudinal indirect flight muscle cell; part of dorsal longitudinal indirect flight muscle 45e
